Gene set: PMC8190591-mmc3.xlsx-Table S5-Table S5 Down Regulated Genes In TARDBP Mutant Axons 220 Genes Related To Figure 3B
Species: Homo sapiens
Database: Enrichr library Rummagene signatures
Study: PMC8190591
Set type: gene sets mined from supplementary tables of open-access papers
Resource: https://rummagene.com/

Labelled down (191):
AARSD1, ABCB1, ACCS, ACOT9, ACP5, ACSL4, ADCYAP1, AMIGO2, AP1S2, APOBEC3B, APOBEC3D, APOBEC3F, APOBEC3G, APOBEC3H, ATG4A, ATP6AP2, BAALC, BATF2, BCL2, BEX1, BEX2, BEX4, BMP5, CALCA, CASP8,
CCDC112, CCDC152, CDKL5, CHCHD7, CHGA, CHODL, CLVS2, CNRIP1, CNTNAP5, COLEC11, CORO2A, CRIP2, CYGB, CYRIA, DCX, DDAH1, DMTN, DOC2B, DPYSL3, DRC11, DYNLT2, DYNLT3, EIF1AX, EIF1AY, ELAVL4,
EMB, EML5, FAR2, FGF10, FGF13, FMN1, GAB2, GAB4, GABRP, GAP43, GARNL3, GLCCI1, GNG2, GNG8, GPHRA, GPHRB, GPR137C, GRIPAP1, HBEGF, HCN1, HLA-DMB, HMGCLL1, HPRT1, HTATIP2, IAH1,
ICA1, IL1RAPL1, IL7, INPP5F, ISG20, JAZF1, KCNJ5, KCNK10, KCNK2, KCNQ5, KIF21A, KIF26A, KLF7, LCA5L, LRCH2, LRRC4C, LRRN3, LYST, MAP1B, MAPK10, MID1IP1, MLLT11, MPV17L, MREG, MTMR7,
MYRIP, NCAM2, NDRG4, NDUFB11, NFE2, NIPSNAP3A, NIPSNAP3B, NIT2, NMRK1, NOS1, NRG1, NTNG1, ODAM, ODF2L, OTUD1, PAK3, PCDH7, PCDHA4, PCDHB10, PCDHB9, PCED1B, PCSK6, PDK3, PHOX2A, PHOX2B,
PIRT, PKIB, PLP1, PLP2, PLS3, PPIP5K1, PRCD, PRPH, PTGES3L-AARSD1, PTH2R, QRICH2, RAB33A, RAB9B, RAMP1, RBM41, RCAN2, RCCD1, RIIAD1, RNF112, RNF182, SCN9A, SFXN3, SGIP1, SLC10A4, SLC18A2,
SLC25A14, SLC30A8, SLCO3A1, SLIT3, SNX10, SORCS1, SORCS3, STMN4, STX3, SYAP1, SYT9, TAGLN3, TAS2R14, TCEAL1, TCEAL7, TCEAL8, TDRD9, TMEFF2, TMEM164, TMEM169, TMEM255B, TMEM45B, TMIE, TMSB4X, TMX4,
TRAPPC2, TRAPPC6B, TRIM16, TRIM16L, TSC22D3, TTL, TTLL11, UCHL1, UNC5A, USP45, VPS13B, ZC2HC1A, ZCCHC12, ZCCHC18, ZNF365, ZPLD1
